Kinase: CHEK2 (checkpoint kinase 2)
Organism: Homo sapiens
Source: KEA3, prePPI library
Content: binding partners predicted by PrePPI

Interacting proteins (792):
AATF, ABL1, ACVR1, ACVR2A, AEN, AIFM1, AKT1, ALKBH8, ANAPC10, ANLN, APC, APEX2, APLF, APP, APTX, ARFGAP2, ARHGAP1, ARHGAP11A, ARIH2, ARRB2, ASF1A, ASF1B, ATAD2, ATAD5, ATM,
ATP5F1A, ATP5F1B, ATR, ATRIP, ATXN3, AURKA, AURKB, AURKC, BAALC, BABAM1, BABAM2, BARD1, BAX, BAZ1B, BCL3, BECN1, BEX1, BIRC5, BLM, BOP1, BORA, BRAF, BRCA1, BRCA2, BRCC3,
BRIP1, BTK, BTRC, BUB1, BUB1B, BUB3, CABLES1, CABLES2, CALR, CAMKK2, CANX, CASP2, CASP3, CASP6, CASP8AP2, CCAR2, CCL5, CCNA2, CCNB1, CCNB2, CCNC, CCND1, CCND2, CCND3, CCNE1,
CCNE2, CCNF, CCNG1, CCNG2, CCNK, CCNO, CCNT1, CCNT2, CCNY, CD28, CD44, CDC123, CDC14B, CDC16, CDC20, CDC23, CDC25A, CDC25C, CDC37, CDC45, CDC6, CDC7, CDCA2, CDH13, CDIP1,
CDK1, CDK10, CDK13, CDK2, CDK3, CDK4, CDK5, CDK5R1, CDK5R2, CDK6, CDK7, CDK8, CDK9, CDKL1, CDKL3, CDKN1A, CDKN2A, CDKN2B, CDKN2C, CDKN3, CDT1, CENPE, CENPF, CENPS, CEP63,
CEP76, CFDP1, CHAF1A, CHAF1B, CHEK1, CHEK2, CHFR, CIDEA, CIDEB, CIT, CKS1B, CKS2, CLK1, CLK2, CLK3, CLK4, CLSPN, CNOT7, CNOT8, COPS5, CPAP, CREBBP, CRKL, CSE1L, CSK,
CSNK1A1, CSNK1A1L, CSNK1D, CSNK1E, CSNK1G1, CSNK2A1, CSNK2A2, CSNK2A3, CSNK2B, CTCF, CTNNB1, CTSV, CUL1, CUL2, CUL3, CUL4A, CUL4B, CUL5, CYP17A1, DAP3, DAPK2, DAPK3, DBF4, DCLK1, DCLRE1A,
DCLRE1B, DDB1, DDIAS, DDX20, DDX31, DDX6, DEPDC1B, DFFA, DGKZ, DHX37, DHX9, DIABLO, DIRAS3, DLG1, DLGAP5, DNA2, DPF2, DSCC1, DTL, DYNC1LI1, DYNLT2B, DYRK1A, DYRK1B, DYRK2, DYRK3,
DYRK4, E2F1, E2F2, ECT2, EEF1E1, EGFR, EIF2AK1, EIF2AK3, EIF2AK4, EIF2S1, EIF4A3, EIF4E, EIF4E2, EIF4EBP1, ELAVL1, EME1, EMSY, ENO1, EP300, ERCC2, ERCC3, ERCC4, ERCC6, ERCC8, ERN2,
ESCO2, EXO1, EZH2, EZR, FADS1, FANCA, FANCD2, FANCG, FANCI, FANCL, FBXO5, FEN1, FOS, FOXK1, FOXK2, FOXM1, FOXN3, FOXO4, FSBP, FZR1, GAS2L3, GEN1, GINS1, GINS2, GMNN,
GNAS, GPS1, GRB2, GRK2, GRK5, GSK3B, GTF2H4, GTPBP4, GTSE1, H2AX, H2AZ1, H2AZ2, HASPIN, HDAC1, HDAC2, HDAC3, HELLS, HINFP, HIPK1, HIPK2, HIRA, HMGB1, HMGB2, HMGN1, HMMR,
HNRNPA2B1, HOXC6, HRAS, HSD17B10, HSP90AA1, HSP90AB1, HSPA5, HSPA8, HSPD1, HTATSF1, HTRA2, HUS1, IFI16, IKBKB, IKBKE, IL24, ILK, ILKAP, ING4, INPP5D, INTS13, INTS3, IRS2, ITGB3BP, ITIH5,
ITK, JAK2, KALRN, KAT2B, KAT5, KHDRBS1, KIF20B, KIF22, KIF23, KIN, KLK7, KLK9, KNL1, KNTC1, KPNA1, KPNA2, KPNA5, KPNB1, KRR1, LATS1, LATS2, LCK, LEO1, LGALS12, LIG1,
LIMK1, LRATD2, LRRK2, LSM1, LSM6, LSM7, LYN, LYPD3, LYPLA1, MAD1L1, MAD2L1, MAD2L2, MAP2K1, MAP2K6, MAP2K7, MAP3K10, MAP3K20, MAP3K5, MAP3K6, MAP3K7, MAP4K1, MAP4K4, MAPK1, MAPK11, MAPK12,
MAPK13, MAPK14, MAPK3, MAPK6, MAPK7, MAPK8, MAPK8IP3, MAPK9, MAPKAPK2, MAPKAPK3, MAPKAPK5, MAPRE1, MAPRE3, MARK3, MARK4, MASTL, MBD4, MCM2, MCM3, MCM4, MCM5, MCM7, MDC1, MDM2, MDM4,
MELK, MIF, MINK1, MKI67, MLH1, MMS19, MNAT1, MND1, MORF4L1, MORF4L2, MRC1, MRE11, MRPS35, MSH2, MSH6, MTBP, MUS81, MYC, NAA10, NAA20, NABP1, NABP2, NAE1, NBN, NCAPG,
NCAPG2, NCAPH, NDC80, NEDD4, NEIL3, NEK1, NEK11, NEK2, NEK3, NEK4, NEK6, NEK9, NIM1K, NONO, NOP56, NOTCH2, NPM1, NR4A1, NRAS, NSD3, NSMCE2, NSUN2, NUDT1, NUP35, NUP43,
NUSAP1, OGA, ORC6, OXSR1, PA2G4, PAICS, PAK1, PAK2, PAK3, PAK4, PAK6, PAN3, PARP1, PASK, PBK, PCLAF, PCNA, PDCD5, PDPK1, PDPK2P, PEBP1, PER3, PES1, PFAS, PFDN4,
PHIP, PHKG2, PHLDA3, PIF1, PIK3R4, PIM1, PIM2, PIM3, PIN1, PKIA, PKM, PKMYT1, PLAA, PLK1, PLK2, PLK3, PLK4, PML, PMS1, PMS2, POLA1, POLD1, POLD2, POLD3, POLE,
POLE2, POLH, POLQ, POLR2L, POMK, PPP1CA, PPP1CC, PPP2CA, PPP2CB, PPP2R1A, PPP2R2A, PPP2R2B, PPP2R5A, PPP2R5B, PPP2R5C, PPP2R5D, PPP2R5E, PPP3CB, PPP3CC, PRC1, PRDM14, PRDX1, PRIM1, PRIM2, PRKAA1,
PRKACA, PRKACB, PRKACG, PRKCA, PRKCD, PRKCE, PRKCI, PRKCQ, PRKD3, PRKDC, PRKX, PRMT2, PRMT5, PRP4K, PRPF19, PSMA4, PSMA5, PSMC3IP, PSMC6, PSMD1, PSMD10, PSMD12, PSMD7, PSME3, PSMG2,
PTK2, PTPN11, PTTG1, PUS7, PUS7L, PXK, RAB6A, RAB6B, RAB6C, RACGAP1, RAD1, RAD17, RAD18, RAD21, RAD23A, RAD23B, RAD50, RAD51, RAD51AP1, RAD51C, RAD51D, RAD52, RAD54B, RAD54L, RAD9A,
RAF1, RAN, RASA1, RB1, RBBP7, RBBP8, RBL1, RBM38, RBMX2, RBX1, RCC1, RCHY1, RDM1, RECQL, RECQL4, REPS1, REV3L, RFC1, RFC2, RFC3, RFC4, RFC5, RFWD3, RHNO1, RHOBTB2,
RINT1, RIOK1, RIPK1, RIPK3, RNF168, RNF20, RNF4, RNF7, RNF8, ROCK1, ROCK2, RPA1, RPA2, RPA3, RPL24, RPL27A, RPS11, RPS25, RPS27L, RPS3, RPS6, RPS6KA1, RPS6KA4, RPS6KB1, RPS6KB2,
RRM1, RRM2B, RTN4, RUVBL1, RUVBL2, RXRA, RYK, SART1, SCYL2, SCYL3, SERBP1, SFN, SFPQ, SGK1, SGK2, SGK3, SH2D1A, SHC1, SHQ1, SIK1, SIN3A, SIRT1, SKA1, SLBP, SLC25A6,
SLF1, SLK, SMAD1, SMAD2, SMAD3, SMAD9, SMARCA4, SMC1A, SMC2, SMC3, SMC6, SMG5, SMNDC1, SNF8, SNIP1, SNRPD1, SNX1, SOCS2, SOCS3, SOX2, SP100, SPC25, SQSTM1, SRC, SRF,
SRPK1, SRPK2, SRSF11, SSRP1, ST14, STAT1, STAT5B, STK11, STK16, STK17B, STK26, STK38, STK38L, STK4, STMN1, STRAP, SUMO1, SUMO2, SUPT16H, SUPT6H, SYK, SYMPK, TACC3, TAF5, TARS1,
TBC1D31, TBL1X, TBL1XR1, TBL1Y, TCF3, TDP1, TERF1, TERF2, TERT, TEX264, TFAP4, TGFBR1, TGS1, TIA1, TIAL1, TICRR, TIMELESS, TIPIN, TIPRL, TLK1, TLK2, TLR3, TMA16, TMPO, TOP2A,
TOPBP1, TOPORS, TP53, TP53BP1, TP53BP2, TP53I3, TP63, TP73, TPR, TPX2, TRAF3, TRAF6, TRAIP, TRIB3, TRIM28, TRIM37, TRIP13, TRMT10A, TRRAP, TSG101, TSSK1B, TTK, TUBB, TUBB4B, TYMS,
UACA, UBD, UBE2A, UBE2C, UBE2D1, UBE2D3, UBE2I, UBE2K, UBE2L3, UBE2N, UBE2T, UBE2V2, UBR5, UHMK1, UHRF1, UHRF2, UIMC1, ULK1, ULK2, ULK3, UNG, UQCC2, USP10, USP22, USP28,
USP3, USP39, USP44, VAV1, VAV2, VAV3, VBP1, VCAM1, VCP, VHL, VRK1, WASL, WDHD1, WDR12, WDR33, WDR5, WDR70, WEE1, WIPI2, WNT16, WRNIP1, XPA, XRCC1, XRCC2, XRCC3,
XRCC4, XRCC5, XRCC6, YEATS4, YES1, YWHAB, YWHAE, YWHAG, YWHAH, YWHAQ, YWHAZ, ZAP70, ZEB2, ZMYND8, ZW10, ZWILCH, ZWINT
